Transcription factor: SWI4 (SBF complex DNA-binding subunit SWI4)
Species: Saccharomyces cerevisiae
Database: UniBind robust binding sites
Method: ChIP-seq peaks with a well-placed motif match, within 500 bases of a transcription start site

Genes with a site, most supported first (32):
- TOS1 (Tos1p)
- YSY6 (Ysy6p)
- HSL1 (protein kinase HSL1)
- YKL102C (uncharacterized protein)
- ALG14 (N-acetylglucosaminyldiphosphodolichol N-acetylglucosaminyltransferase anchoring subunit ALG14)
- YBR071W (uncharacterized protein)
- YCR064C
- HCM1 (Hcm1p)
- MCD1 (kleisin alpha)
- HTB1 (histone H2B)
- APT2 (adenine phosphoribosyltransferase APT2)
- YDR442W
- RPL37B (60S ribosomal protein eL37 RPL37B)
- PLM2 (Plm2p)
- AXL2 (Axl2p)
- YIL141W
- TOS2 (Tos2p)
- snR7-L
- snR7-S
- SCW4 (putative family 17 glucosidase)
- GIC1 (Gic1p)
- PRY2 (sterol-binding protein)
- YLR299C-A
- YMR122C (uncharacterized protein)
- NCW1 (Ncw1p)
- SCW10 (putative family 17 glucosidase)
- PCL1 (Pcl1p)
- TOS7 (Tos7p)
- YOL019W-A (uncharacterized protein)
- SUP3 (tRNA-Tyr)
- YOR314W-A
- LCL1 (Lcl1p)
